microRNA set: GO0048008 platelet derived growth factor receptor signaling pathway
Species: Homo sapiens
Database: miEAA, miRWalk GO mature

microRNAs (50):
hsa-let-7b-5p, hsa-let-7d-5p, hsa-let-7e-5p, hsa-let-7i-5p, hsa-miR-1-3p, hsa-miR-101-3p, hsa-miR-1226-3p, hsa-miR-124-3p, hsa-miR-125b-5p, hsa-miR-128-3p, hsa-miR-135a-5p, hsa-miR-140-5p, hsa-miR-146b-3p, hsa-miR-148b-3p, hsa-miR-155-5p, hsa-miR-15b-5p, hsa-miR-16-5p, hsa-miR-17-5p, hsa-miR-181a-5p, hsa-miR-181d-5p, hsa-miR-182-5p, hsa-miR-183-5p, hsa-miR-186-5p, hsa-miR-18a-5p, hsa-miR-195-5p,
hsa-miR-19b-3p, hsa-miR-204-5p, hsa-miR-21-5p, hsa-miR-22-3p, hsa-miR-221-3p, hsa-miR-224-5p, hsa-miR-26a-2-3p, hsa-miR-26a-5p, hsa-miR-26b-5p, hsa-miR-31-5p, hsa-miR-32-5p, hsa-miR-320a-3p, hsa-miR-328-3p, hsa-miR-335-5p, hsa-miR-34a-5p, hsa-miR-373-3p, hsa-miR-375-3p, hsa-miR-378a-3p, hsa-miR-590-3p, hsa-miR-615-3p, hsa-miR-7-5p, hsa-miR-769-3p, hsa-miR-769-5p, hsa-miR-93-5p, hsa-miR-98-5p
